Organism: Homo sapiens
Source: Harmonizome dataset HMDB Metabolites of Enzymes
Set type: metabolite
Association: protein-metabolite associations by manual literature curation
Measurement: association by literature curation

Genes (34):
APOA1, APOA4, APOA5, APOB, APOC3, APOE, CD36, CEL, CES1, CETP, CPT1A, CPT1B, CPT2, DGAT1, DGAT2, LIPA, LIPC, LIPE, LIPF, LIPG, LPL, MGLL, MOGAT1, MOGAT2, MOGAT3,
MTTP, P4HB, PLB1, PNLIP, PNLIPRP1, PNLIPRP2, PNPLA3, PNPLA4, SLC27A1

Set: TG(20:3n6/22:4(7Z,10Z,13Z,16Z)/20:3n6)
Link: http://www.hmdb.ca/metabolites/HMDB53905
